Organism: Homo sapiens
Source: Rat Genome Database disease ontology annotations
Evidence codes: EXP inferred from experiment; IAGP association of genotype and phenotype

Genes annotated directly (1):
- PSAP (prosaposin): EXP from CTD; IAGP from ClinVar; IAGP from OMIM; 5 more

Disease: Metachromatic Leukodystrophy due to Saposin B Deficiency
Identifier: DOID:9004615
Synonyms: metachromatic leukodystrophy due to cerebroside sulfatase activator deficiency; MLDSAPB; saposin B deficiency
Parent terms: is a metachromatic leukodystrophy
